autosomal dominant intellectual developmental disorder 63 with macrocephaly
Homo sapiens, Rat Genome Database disease ontology annotations

An autosomal dominant intellectual developmental disorder that has material basis in heterozygous mutation in the TRIO gene on chromosome 5p15.

Identifier: DOID:0061036
Synonyms: autosomal dominant mental retardation 63 with macrocephaly; MRD63
Parent terms: is a autosomal dominant intellectual developmental disorder; is a Macrocephaly
Evidence codes: IAGP association of genotype and phenotype

Genes annotated directly (1):
- TRIO (trio Rho guanine nucleotide exchange factor): IAGP from ClinVar; IAGP from OMIM; IAGP from ClinVar PMID:25741868; 2 more
